PRKCD (protein kinase C delta)
Homo sapiens, KEA3, PhosphoNetworks.rawKSI library

Content: substrates found on protein microarrays (PhosphoNetworks)

Substrates (55):
- AGER (advanced glycosylation end-product specific receptor)
- ARAP1 (ArfGAP with RhoGAP domain, ankyrin repeat and PH domain 1)
- ARID3A (AT-rich interaction domain 3A)
- CAMKK1 (calcium/calmodulin dependent protein kinase kinase 1)
- CDK9 (cyclin dependent kinase 9)
- CHGB (chromogranin B)
- CPTP (ceramide-1-phosphate transfer protein)
- CSRP1 (cysteine and glycine rich protein 1)
- CSRP3 (cysteine and glycine rich protein 3)
- EIF4A3 (eukaryotic translation initiation factor 4A3)
- EIF4B (eukaryotic translation initiation factor 4B)
- EIF4ENIF1 (eukaryotic translation initiation factor 4E nuclear import factor 1)
- ERF (ETS2 repressor factor)
- HCLS1 (hematopoietic cell-specific Lyn substrate 1)
- HK1 (hexokinase 1)
- HLCS (holocarboxylase synthetase)
- HNRNPK (heterogeneous nuclear ribonucleoprotein K)
- HSPA2 (heat shock protein family A (Hsp70) member 2)
- KHDC4 (KH domain containing 4, pre-mRNA splicing factor)
- LAS1L (LAS1 like ribosome biogenesis factor)
- LRRFIP1 (LRR binding FLII interacting protein 1)
- LZTS3 (leucine zipper tumor suppressor family member 3)
- MIS18BP1 (MIS18 binding protein 1)
- MYRF (myelin regulatory factor)
- NEUROD1 (neuronal differentiation 1)
- NPM1 (nucleophosmin 1)
- PDCD5 (programmed cell death 5)
- POP7 (POP7 ribonuclease P/MRP subunit)
- PPIE (peptidylprolyl isomerase E)
- PRDM10 (PR/SET domain 10)
- PRKAR1A (protein kinase cAMP-dependent type I regulatory subunit alpha)
- PRKCD (protein kinase C delta)
- R3HDM2 (R3H domain containing 2)
- RBPMS (RNA binding protein, mRNA processing factor)
- SMPX (small muscle protein X-linked)
- SRRM3 (serine/arginine repetitive matrix 3)
- SRXN1 (sulfiredoxin 1)
- SSBP4 (single stranded DNA binding protein 4)
- SUCLG1 (succinate-CoA ligase GDP/ADP-forming subunit alpha)
- TDP2 (tyrosyl-DNA phosphodiesterase 2)
- TFAM (transcription factor A, mitochondrial)
- TRIM26 (tripartite motif containing 26)
- TSC22D4 (TSC22 domain family member 4)
- TWIST1 (twist family bHLH transcription factor 1)
- UBE2B (ubiquitin conjugating enzyme E2 B)
- UBXN1 (UBX domain protein 1)
- UTP18 (UTP18 small subunit processome component)
- WWTR1 (WW domain containing transcription regulator 1)
- XRCC1 (X-ray repair cross complementing 1)
- ZBTB46 (zinc finger and BTB domain containing 46)
- ZC3H7A (zinc finger CCCH-type containing 7A)
- ZCCHC14 (zinc finger CCHC-type containing 14)
- ZDHHC5 (zDHHC palmitoyltransferase 5)
- ZNF428 (zinc finger protein 428)
- ZNF765 (zinc finger protein 765)
